PMC7848376-SCT3-10-251-s003.docx-3-PI3K-AKT SIGNALING PATHWAY TARGET GENES N 209 5 AKT1
Homo sapiens, Enrichr library Rummagene kinases

Study: PMC7848376
Set type: gene sets mined from supplementary tables of open-access papers
Resource: https://rummagene.com/

Genes (22):
- LAMB1 (laminin subunit beta 1)
- FGF18 (fibroblast growth factor 18)
- ATF4 (activating transcription factor 4)
- TNXB (tenascin XB)
- COL4A2 (collagen type IV alpha 2 chain)
- PRKCA (protein kinase C alpha)
- CREB3L2 (cAMP responsive element binding protein 3 like 2)
- MLST8 (MTOR associated protein MLST8)
- PKN3 (protein kinase N3)
- GYS1 (glycogen synthase 1)
- TNXA (tenascin XA (pseudogene))
- LAMC3 (laminin subunit gamma 3)
- PDGFB (platelet derived growth factor subunit B)
- RPS6 (ribosomal protein S6)
- PGF (placental growth factor)
- CCNE1 (cyclin E1)
- YWHAG (tyrosine 3-monooxygenase/tryptophan 5-monooxygenase activation protein gamma)
- PPP2R5C (protein phosphatase 2 regulatory subunit B'gamma)
- THBS2 (thrombospondin 2)
- IL2RB (interleukin 2 receptor subunit beta)
- FLT4 (fms related receptor tyrosine kinase 4)
- JAK1 (Janus kinase 1)
